# multiple sclerosis

Organism: Xenopus laevis
Source: Alliance of Genome Resources disease annotations
Evidence codes: IEA electronic annotation

A demyelinating disease that involves damage to the fatty myelin sheaths around the axons of the brain and spinal cord resulting in demyelination and scarring.

Associated genes (141):
- il4r.S (interleukin 4 receptor S homeolog): implicated via orthology, IEA based on IL4R (Hsa)
- cav1.L (caveolin 1 L homeolog): implicated via orthology, IEA based on CAV1 (Hsa)
- col1a1.L (collagen, type I, alpha 1 L homeolog): marker via orthology, IEA based on COL1A1 (Hsa)
- cnp.L (2',3'-cyclic nucleotide 3' phosphodiesterase L homeolog): implicated via orthology, IEA based on CNP (Hsa)
- cxcl8a.L (C-X-C motif chemokine ligand 8a gene 1 L homeolog): marker via orthology, IEA based on CXCL8 (Hsa)
- cnp.S (2',3'-cyclic nucleotide 3' phosphodiesterase S homeolog): implicated via orthology, IEA based on CNP (Hsa)
- rgma.L (repulsive guidance molecule BMP co-receptor a L homeolog): implicated via orthology, IEA based on RGMA (Hsa)
- agt.L (angiotensinogen L homeolog): marker via orthology, IEA based on AGT (Hsa)
- slc11a1.L (solute carrier family 11 member 1 L homeolog): implicated via orthology, IEA based on SLC11A1 (Hsa)
- rhoa.L (ras homolog family member A L homeolog): marker via orthology, IEA based on RHOA (Hsa)
- ngfr.L (nerve growth factor receptor L homeolog): marker via orthology, IEA based on NGFR (Hsa)
- b4galt5.S (UDP-Gal:betaGlcNAc beta 1,4- galactosyltransferase, polypeptide 5 S homeolog): marker via orthology, IEA based on B4GALT5 (Hsa)
- faslg.S (Fas ligand S homeolog): implicated via orthology, IEA based on FASLG (Hsa)
- nefh.L (neurofilament heavy chain L homeolog): marker via orthology, IEA based on NEFH (Hsa)
- kif5a.S (kinesin family member 5A S homeolog): implicated via orthology, IEA based on KIF5A (Hsa)
- clec16a.S (C-type lectin domain family 16 member A S homeolog): implicated via orthology, IEA based on CLEC16A (Hsa)
- ache.S (acetylcholinesterase (Cartwright blood group) S homeolog): marker via orthology, IEA based on ACHE (Hsa)
- nectin2.L (nectin cell adhesion molecule 2 L homeolog): implicated via orthology, IEA based on NECTIN2 (Hsa)
- cd28.S (CD28 molecule S homeolog): implicated via orthology, IEA based on CD28 (Hsa)
- cd86.L (T-lymphocyte activation antigen CD86 L homeolog): implicated via orthology, IEA based on CD86 (Hsa)
- nefl.S (neurofilament light chain S homeolog): marker via orthology, IEA based on NEFL (Hsa)
- hspa8.L (heat shock protein family A (Hsp70) member 8 L homeolog): marker via orthology, IEA based on HSPA8 (Hsa)
- tnf.L (tumor necrosis factor L homeolog): implicated via orthology, IEA based on TNF (Hsa) | marker via orthology, IEA based on TNF (Hsa)
- jag1.L (jagged 1 L homeolog): implicated via orthology, IEA based on JAG1 (Hsa) | marker via orthology, IEA based on JAG1 (Hsa)
- vdr.L (vitamin D receptor L homeolog): implicated via orthology, IEA based on VDR (Hsa)
- cav1.S (caveolin 1 S homeolog): implicated via orthology, IEA based on CAV1 (Hsa)
- kif1b.L (kinesin family member 1B L homeolog): implicated via orthology, IEA based on KIF1B (Hsa)
- mbp.L (myelin basic protein L homeolog): implicated via orthology, IEA based on MBP (Hsa)
- ctla4.S (cytotoxic T-lymphocyte associated protein 4 S homeolog): implicated via orthology, IEA based on CTLA4 (Hsa)
- ccl5.L (chemokine (C-C motif) ligand 5 L homeolog): marker via orthology, IEA based on CCL5 (Hsa)
- nefh.S (neurofilament heavy chain S homeolog): marker via orthology, IEA based on NEFH (Hsa)
- nectin2.S (nectin cell adhesion molecule 2 S homeolog): implicated via orthology, IEA based on NECTIN2 (Hsa)
- il1b.L (interleukin 1 beta L homeolog): implicated via orthology, IEA based on IL1B (Hsa)
- il21r.S (interleukin 21 receptor S homeolog): implicated via orthology, IEA based on IL21R (Hsa)
- h6pd.S (hexose-6-phosphate dehydrogenase (glucose 1-dehydrogenase) S homeolog): implicated via orthology, IEA based on H6PD (Hsa)
- tnfrsf1a.S (TNF receptor superfamily member 1A S homeolog): implicated via orthology, IEA based on TNFRSF1A (Hsa)
- gstp1.L (glutathione S-transferase pi 1 L homeolog): implicated via orthology, IEA based on GSTP1 (Hsa)
- mmp9.S (matrix metallopeptidase 9 gene 1 S homeolog): marker via orthology, IEA based on MMP9 (Hsa) | implicated via orthology, IEA based on MMP9 (Hsa)
- hdac1.L (histone deacetylase 1 L homeolog): marker via orthology, IEA based on HDAC1 (Hsa)
- il6.S (interleukin 6 S homeolog): implicated via orthology, IEA based on IL6 (Hsa)
- ciita.S (class II, major histocompatibility complex, transactivator S homeolog): implicated via orthology, IEA based on CIITA (Hsa)
- il4r.L (interleukin 4 receptor L homeolog): implicated via orthology, IEA based on IL4R (Hsa)
- hsp90ab1.S (heat shock protein 90kDa alpha family class B member 1 S homeolog): implicated via orthology, IEA based on HSP90AB1 (Hsa)
- cmpk2.S (cytidine monophosphate (UMP-CMP) kinase 2, mitochondrial S homeolog): marker via orthology, IEA based on CMPK2 (Hsa)
- col1a1.S (collagen, type I, alpha 1 S homeolog): marker via orthology, IEA based on COL1A1 (Hsa)
- faslg.L (Fas ligand L homeolog): implicated via orthology, IEA based on FASLG (Hsa)
- ctsb.L (cathepsin B L homeolog): marker via orthology, IEA based on CTSB (Hsa)
- cd40.S (CD40 molecule, TNF receptor superfamily member 5 S homeolog): implicated via orthology, IEA based on CD40 (Hsa)
- aqp4.L (aquaporin 4 L homeolog): implicated via orthology, IEA based on AQP4 (Hsa)
- igf2.L (insulin like growth factor 2 L homeolog): marker via orthology, IEA based on IGF2 (Hsa)
- ngfr.S (nerve growth factor receptor S homeolog): marker via orthology, IEA based on NGFR (Hsa)
- gli1.S (GLI family zinc finger 1 S homeolog): marker via orthology, IEA based on GLI1 (Hsa)
- jag1.S (jagged 1 S homeolog): marker via orthology, IEA based on JAG1 (Hsa) | implicated via orthology, IEA based on JAG1 (Hsa)
- acan.S (aggrecan S homeolog): marker via orthology, IEA based on ACAN (Hsa)
- mmp9.2.S (matrix metallopeptidase 9 gene 2 S homeolog): implicated via orthology, IEA based on MMP9 (Hsa) | marker via orthology, IEA based on MMP9 (Hsa)
- pnmt.L (phenylethanolamine N-methyltransferase L homeolog): implicated via orthology, IEA based on PNMT (Hsa)
- mag.S (myelin associated glycoprotein S homeolog): marker via orthology, IEA based on MAG (Hsa)
- ctla4.L (cytotoxic T-lymphocyte associated protein 4 L homeolog): implicated via orthology, IEA based on CTLA4 (Hsa)
- b4galt6.L (UDP-Gal:betaGlcNAc beta 1,4- galactosyltransferase, polypeptide 6 L homeolog): marker via orthology, IEA based on B4GALT6 (Hsa)
- a2m.S (alpha-2-macroglobulin S homeolog): implicated via orthology, IEA based on A2M (Hsa)
- plp1.S (proteolipid protein 1 S homeolog): implicated via orthology, IEA based on PLP1 (Hsa)
- agt.S (angiotensinogen S homeolog): marker via orthology, IEA based on AGT (Hsa)
- ache.L (acetylcholinesterase (Cartwright blood group) L homeolog): marker via orthology, IEA based on ACHE (Hsa)
- cfh.S (complement factor H S homeolog): marker via orthology, IEA based on CFH (Hsa)
- ifng.L (interferon gamma L homeolog): implicated via orthology, IEA based on IFNG (Hsa)
- rgma.S (repulsive guidance molecule BMP co-receptor a S homeolog): implicated via orthology, IEA based on RGMA (Hsa)
- vdr.S (vitamin D receptor S homeolog): implicated via orthology, IEA based on VDR (Hsa)
- fas.S (Fas cell surface death receptor S homeolog): implicated via orthology, IEA based on FAS (Hsa) | marker via orthology, IEA based on FAS (Hsa)
- ptprc.S (protein tyrosine phosphatase, receptor type C S homeolog): implicated via orthology, IEA based on PTPRC (Hsa)
- grm8l.S (glutamate receptor, metabotropic 8 like S homeolog): marker via orthology, IEA based on GRM8 (Hsa)
- il1b.S (interleukin 1 beta S homeolog): implicated via orthology, IEA based on IL1B (Hsa)
- sh2d2a.L (SH2 domain containing 2A L homeolog): implicated via orthology, IEA based on SH2D2A (Hsa)
- b4galt5.L (UDP-Gal:betaGlcNAc beta 1,4- galactosyltransferase, polypeptide 5 L homeolog): marker via orthology, IEA based on B4GALT5 (Hsa)
- ifng.S (interferon gamma S homeolog): implicated via orthology, IEA based on IFNG (Hsa)
- cd86.S (T-lymphocyte activation antigen CD86 S homeolog): implicated via orthology, IEA based on CD86 (Hsa)
- bdnf.S (brain-derived neurotrophic factor S homeolog): marker via orthology, IEA based on BDNF (Hsa)
- ptpn22.L (protein tyrosine phosphatase non-receptor type 22 L homeolog): implicated via orthology, IEA based on PTPN22 (Hsa)
- bcl2l2.S (BCL2-like 2 S homeolog): marker via orthology, IEA based on BCL2L2 (Hsa)
- rhoa.2.S (ras homolog gene family, member A, gene 2 S homeolog): marker via orthology, IEA based on RHOA (Hsa)
- mphosph9.L (M-phase phosphoprotein 9 L homeolog): implicated via orthology, IEA based on MPHOSPH9 (Hsa)
- mmp9.2.L (matrix metallopeptidase 9 gene 2 L homeolog): implicated via orthology, IEA based on MMP9 (Hsa) | marker via orthology, IEA based on MMP9 (Hsa)
- igf2.S (insulin like growth factor 2 S homeolog): marker via orthology, IEA based on IGF2 (Hsa)
- gc.S (group-specific component (vitamin D binding protein) S homeolog): implicated via orthology, IEA based on GC (Hsa)
- h6pd.L (hexose-6-phosphate dehydrogenase (glucose 1-dehydrogenase) L homeolog): implicated via orthology, IEA based on H6PD (Hsa)
- gli1.L (GLI family zinc finger 1 L homeolog): marker via orthology, IEA based on GLI1 (Hsa)
- cmpk2.L (cytidine monophosphate (UMP-CMP) kinase 2, mitochondrial L homeolog): marker via orthology, IEA based on CMPK2 (Hsa)
- tnfrsf1a.L (TNF receptor superfamily member 1A L homeolog): implicated via orthology, IEA based on TNFRSF1A (Hsa)
- apoa1.L (apolipoprotein A-I L homeolog): marker via orthology, IEA based on APOA1 (Hsa)
- phactr2.S (phosphatase and actin regulator 2 S homeolog): implicated via orthology, IEA based on PHACTR2 (Hsa)
- bcl2l2.L (BCL2-like 2 L homeolog): marker via orthology, IEA based on BCL2L2 (Hsa)
- prf1.L (perforin 1 L homeolog): implicated via orthology, IEA based on PRF1 (Hsa)
- cd40.L (CD40 molecule, TNF receptor superfamily member 5 L homeolog): implicated via orthology, IEA based on CD40 (Hsa)
- il6.L (interleukin 6 L homeolog): implicated via orthology, IEA based on IL6 (Hsa)
- ptprc.L (protein tyrosine phosphatase, receptor type C L homeolog): implicated via orthology, IEA based on PTPRC (Hsa)
- nefl.L (neurofilament light chain L homeolog): marker via orthology, IEA based on NEFL (Hsa)
- ciita.L (class II, major histocompatibility complex, transactivator L homeolog): implicated via orthology, IEA based on CIITA (Hsa)
- hsp90ab1.L (heat shock protein 90kDa alpha family class B member 1 L homeolog): implicated via orthology, IEA based on HSP90AB1 (Hsa)
- edn1.S (endothelin 1 S homeolog): marker via orthology, IEA based on EDN1 (Hsa)
- aqp4.S (aquaporin 4 S homeolog): implicated via orthology, IEA based on AQP4 (Hsa)
- cd28.L (CD28 molecule L homeolog): implicated via orthology, IEA based on CD28 (Hsa)
- clec16a.L (C-type lectin domain family 16 member A L homeolog): implicated via orthology, IEA based on CLEC16A (Hsa)
- sox2.L (SRY-box 2 L homeolog): marker via orthology, IEA based on SOX2 (Hsa)
- edn1.L (endothelin 1 L homeolog): marker via orthology, IEA based on EDN1 (Hsa)
- shh.L (sonic hedgehog L homeolog): marker via orthology, IEA based on SHH (Hsa)
- cntf.L (ciliary neurotrophic factor L homeolog): implicated via orthology, IEA based on CNTF (Hsa)
- bdnf.L (brain-derived neurotrophic factor L homeolog): marker via orthology, IEA based on BDNF (Hsa)
- ctsb.S (cathepsin B S homeolog): marker via orthology, IEA based on CTSB (Hsa)
- acan.L (aggrecan L homeolog): marker via orthology, IEA based on ACAN (Hsa)
- rhoa.S (ras homolog family member A S homeolog): marker via orthology, IEA based on RHOA (Hsa)
- kif1b.S (kinesin family member 1B S homeolog): implicated via orthology, IEA based on KIF1B (Hsa)
- irf5.L (interferon regulatory factor 5 L homeolog): implicated via orthology, IEA based on IRF5 (Hsa)
- tnf.S (tumor necrosis factor S homeolog): implicated via orthology, IEA based on TNF (Hsa) | marker via orthology, IEA based on TNF (Hsa)
- gabra3.L (gama-aminobutyric acid (GABA) A receptor, alpha 3 L homeolog): implicated via orthology, IEA based on GABRA3 (Hsa)
- sh2d2a.S (SH2 domain containing 2A S homeolog): implicated via orthology, IEA based on SH2D2A (Hsa)
- plp1.L (proteolipid protein 1 L homeolog): implicated via orthology, IEA based on PLP1 (Hsa)
- il21r.L (interleukin 21 receptor L homeolog): implicated via orthology, IEA based on IL21R (Hsa)
- gstt1.L (glutathione S-transferase theta 1 L homeolog): implicated via orthology, IEA based on GSTT1 (Hsa)
- mbp.S (myelin basic protein S homeolog): implicated via orthology, IEA based on MBP (Hsa)
- grn.L (granulin L homeolog): marker via orthology, IEA based on GRN (Hsa)
- sox2.S (SRY-box 2 S homeolog): marker via orthology, IEA based on SOX2 (Hsa)
- gstm1.S (glutathione S-transferase mu 1 S homeolog): implicated via orthology, IEA based on GSTM1 (Hsa)
- cfh.L (complement factor H L homeolog): marker via orthology, IEA based on CFH (Hsa)
- b4galt6.S (UDP-Gal:betaGlcNAc beta 1,4- galactosyltransferase, polypeptide 6 S homeolog): marker via orthology, IEA based on B4GALT6 (Hsa)
- tap2.L (transporter 2, ATP-binding cassette, sub-family B (MDR/TAP) L homeolog): implicated via orthology, IEA based on TAP2 (Hsa)
- hdac1.S (histone deacetylase 1 S homeolog): marker via orthology, IEA based on HDAC1 (Hsa)
- kif5a.L (kinesin family member 5A L homeolog): implicated via orthology, IEA based on KIF5A (Hsa)
- mag.L (myelin associated glycoprotein L homeolog): marker via orthology, IEA based on MAG (Hsa)
- cxcl8a.S (C-X-C motif chemokine ligand 8a gene 1 S homeolog): marker via orthology, IEA based on CXCL8 (Hsa)
- adipoq.L (adiponectin, C1Q and collagen domain containing L homeolog): marker via orthology, IEA based on ADIPOQ (Hsa)
- pla2g7.L (phospholipase A2 group VII L homeolog): marker via orthology, IEA based on PLA2G7 (Hsa)
- ndufs2.L (NADH:ubiquinone oxidoreductase core subunit S2 L homeolog): implicated via orthology, IEA based on NDUFS2 (Hsa)
- phactr2.L (phosphatase and actin regulator 2 L homeolog): implicated via orthology, IEA based on PHACTR2 (Hsa)
- pnmt.S (phenylethanolamine N-methyltransferase S homeolog): implicated via orthology, IEA based on PNMT (Hsa)
- polg.L (polymerase (DNA) gamma, catalytic subunit L homeolog): implicated via orthology, IEA based on POLG (Hsa)
- ndufs2.S (NADH:ubiquinone oxidoreductase core subunit S2 S homeolog): implicated via orthology, IEA based on NDUFS2 (Hsa)
- ccl5.S (chemokine (C-C motif) ligand 5 S homeolog): marker via orthology, IEA based on CCL5 (Hsa)
- notch4.S (notch 4 S homeolog): implicated via orthology, IEA based on NOTCH4 (Hsa)
- adipoq.S (adiponectin, C1Q and collagen domain containing S homeolog): marker via orthology, IEA based on ADIPOQ (Hsa)
- apoa1.S (apolipoprotein A-I S homeolog): marker via orthology, IEA based on APOA1 (Hsa)
- irf5.S (interferon regulatory factor 5 S homeolog): implicated via orthology, IEA based on IRF5 (Hsa)
- shh.S (sonic hedgehog S homeolog): marker via orthology, IEA based on SHH (Hsa)

Further genes annotated to more specific terms (22):
- adamts14.L (ADAM metallopeptidase with thrombospondin type 1 motif 14 L homeolog)
- adamts14.S (ADAM metallopeptidase with thrombospondin type 1 motif 14 S homeolog)
- apoa4.L (apolipoprotein A4 L homeolog)
- apoa4.S (apolipoprotein A4 S homeolog)
- bche.L (butyrylcholinesterase L homeolog)
- bche.S (butyrylcholinesterase S homeolog)
- bchel.L (butyrylcholinesterase like L homeolog)
- bchel.S
- cd36.L (CD36 molecule (CD36 blood group) L homeolog)
- cd36.S (CD36 molecule (CD36 blood group) S homeolog)
- chia.S (chitinase acidic S homeolog)
- chit1.S (chitinase 1 (chitotriosidase) S homeolog)
- ctss.L (cathepsin S L homeolog)
- ctss.S (cathepsin S S homeolog)
- havcr1.L (hepatitis A virus cellular receptor 1 L homeolog)
- klc1.L (kinesin light chain 1 L homeolog)
- klc1.S (kinesin light chain 1 S homeolog)
- mmp19.L (matrix metallopeptidase 19 L homeolog)
- nog.L (noggin L homeolog)
- nog.S (noggin S homeolog)
- serpine1.L (serpin peptidase inhibitor, clade E (nexin, plasminogen activator inhibitor type 1), member 1 L homeolog)
- serpine1.S (serpin peptidase inhibitor, clade E (nexin, plasminogen activator inhibitor type 1), member 1 S homeolog)

Identifier: DOID:2377
Synonyms: acute fulminating multiple sclerosis; disseminated sclerosis; generalized multiple sclerosis; insular sclerosis; MS; MS (Multiple Sclerosis)
Parent terms: is a Demyelinating Autoimmune Diseases, CNS
Child terms with annotated genes: primary progressive multiple sclerosis (15); relapsing-remitting multiple sclerosis (28)
